# Atmin

Organism: Mus musculus
Source: miEAA, NPInter mature

microRNAs (10):
- mmu-miR-15b-3p
- mmu-miR-1907
- mmu-miR-497a-5p
- mmu-miR-485-3p
- mmu-miR-195a-5p
- mmu-miR-322-3p
- mmu-miR-15a-3p
- mmu-miR-1950
- mmu-miR-3072-3p
- mmu-miR-16-1-3p
